# Nicardipine

Organism: Homo sapiens
Source: Harmonizome dataset DrugBank Drug Targets
Set type: drug
Association: protein-drug associations by manual literature curation
Measurement: association by literature curation

Genes (23):
- ABCB1 (ATP binding cassette subfamily B member 1)
- ADRA1A (adrenoceptor alpha 1A)
- ADRA1B (adrenoceptor alpha 1B)
- ADRA1D (adrenoceptor alpha 1D)
- CACNA1C (calcium voltage-gated channel subunit alpha1 C)
- CACNA1D (calcium voltage-gated channel subunit alpha1 D)
- CACNA2D1 (calcium voltage-gated channel auxiliary subunit alpha2delta 1)
- CACNB2 (calcium voltage-gated channel auxiliary subunit beta 2)
- CALM1 (calmodulin 1)
- CHRM1 (cholinergic receptor muscarinic 1)
- CHRM2 (cholinergic receptor muscarinic 2)
- CHRM3 (cholinergic receptor muscarinic 3)
- CHRM4 (cholinergic receptor muscarinic 4)
- CHRM5 (cholinergic receptor muscarinic 5)
- CYP2B6 (cytochrome P450 family 2 subfamily B member 6)
- CYP2C19 (cytochrome P450 family 2 subfamily C member 19)
- CYP2C8 (cytochrome P450 family 2 subfamily C member 8)
- CYP2C9 (cytochrome P450 family 2 subfamily C member 9)
- CYP2D6 (cytochrome P450 family 2 subfamily D member 6 (gene/pseudogene))
- CYP2E1 (cytochrome P450 family 2 subfamily E member 1)
- CYP3A5 (cytochrome P450 family 3 subfamily A member 5)
- PDE1A (phosphodiesterase 1A)
- PDE1B (phosphodiesterase 1B)

Link: http://www.drugbank.ca/drugs/DB00622
